# Abscess

Organism: Rattus norvegicus
Source: Rat Genome Database disease ontology annotations
Evidence codes: IDA direct assay; IEP expression pattern; IMP mutant phenotype; ISO sequence orthology

Accumulation of purulent material in tissues, organs, or circumscribed spaces, usually associated with signs of infection.

Genes annotated directly (5):
- Ptgs1 (prostaglandin-endoperoxide synthase 1): treatment, IMP PMID:19726696
- Il1rn (interleukin 1 receptor antagonist): severity, ISO PMID:8872492
- Ptgs2 (prostaglandin-endoperoxide synthase 2): treatment, IMP PMID:19726696
- Lcn2 (lipocalin 2): IEP PMID:22249220
- Ptger2 (prostaglandin E receptor 2): IDA PMID:19726696

Further genes annotated to more specific terms (10):
- RT1-Db1 (RT1 class II, locus Db1)
- Tlr2 (toll-like receptor 2)
- Il2 (interleukin 2)
- Sash3 (SAM and SH3 domain containing 3)
- Nfkb1 (nuclear factor kappa B subunit 1)
- Il23a (interleukin 23 subunit alpha)
- Tnf (tumor necrosis factor)
- RT1-Bb (RT1 class II, locus Bb)
- Trem1 (triggering receptor expressed on myeloid cells 1)
- Elane (elastase, neutrophil expressed)

Identifier: DOID:9000325
Synonyms: Abscesses
Parent terms: is a Suppuration
Child terms with annotated genes: suppurative periapical periodontitis (1); Abdominal Abscess (6); Brain Abscess (3)
